Organism: Bos taurus
Source: Gene Ontology annotations
Aspect: biological process
Evidence codes: IBA biological aspect of ancestor

Genes annotated directly: involved in, IBA (4):
- GLB1 (galactosidase beta 1)
- LOC613282 (beta-galactosidase-1-like protein 2)
- GLB1L3 (galactosidase beta 1 like 3)
- GLB1L (galactosidase beta 1 like)

Further genes annotated to more specific terms (3):
- GALE (UDP-galactose-4-epimerase)
- GALK1 (galactokinase 1)
- GALM

GO term: galactose catabolic process
The chemical reactions and pathways resulting in the breakdown of galactose, the aldohexose galacto-hexose.
Identifier: GO:0019388
Synonyms: galactose breakdown; galactose catabolism; galactose degradation
Parent terms: is a galactose metabolic process; is a hexose catabolic process
Child terms with annotated genes: beta-D-galactose catabolic process via UDP-galactose, Leloir pathway (3)
